Organism: Homo sapiens
Source: Harmonizome dataset GO Biological Process Annotations 2015
Set type: biological process

Genes (13):
MGST2, CNDP2, HAGH, GCLC, GCLM, GGT1, PNKD, GGT7, GGT5, GGCT, OPLAH, GGT6, GSS

Gene list: glutathione biosynthetic process
The chemical reactions and pathways resulting in the formation of glutathione, the tripeptide glutamylcysteinylglycine, which acts as a coenzyme for some enzymes and as an antioxidant in the protection of sulfhydryl groups in enzymes and other proteins. (Gene Ontology, GO_0006750)
Link: http://amigo.geneontology.org/amigo/term/GO:0006750
